Organism: Mus musculus
Source: Enrichr library Allen Brain Atlas 10x scRNA 2021
Set type: marker genes of a cell type
Resource: https://portal.brain-map.org/

Up-regulated or higher (35):
- Scube1 (signal peptide, CUB domain, EGF-like 1)
- Ddrgk1 (DDRGK domain containing 1)
- Arhgef25 (Rho guanine nucleotide exchange factor 25)
- Ap3m2 (adaptor-related protein complex 3, mu 2 subunit)
- Rn18s-rs5 (18s RNA, related sequence 5)
- Rab5if (RAB5 interacting factor)
- LHFP
- Fam3c (FAM3 metabolism regulating signaling molecule C)
- Extl3 (exostosin-like glycosyltransferase 3)
- Gpx1 (glutathione peroxidase 1)
- Dctn3 (dynactin 3)
- Dnajc21 (DnaJ heat shock protein family (Hsp40) member C21)
- Gm21454 (predicted gene, 21454)
- Nectin1 (nectin cell adhesion molecule 1)
- Pkib (protein kinase inhibitor beta, cAMP dependent, testis specific)
- Fmnl1 (formin-like 1)
- Arrb1 (arrestin, beta 1)
- S100a10 (S100 calcium binding protein A10 (calpactin))
- Tlnrd1 (talin rod domain containing 1)
- Lnpk (lunapark, ER junction formation factor)
- Deptor (DEP domain containing MTOR-interacting protein)
- Fam32a (family with sequence similarity 32, member A)
- Osbp2 (oxysterol binding protein 2)
- Kcnh5 (potassium voltage-gated channel, subfamily H (eag-related), member 5)
- Gpr88 (G-protein coupled receptor 88)
- A830036E02Rik (RIKEN cDNA A830036E02 gene)
- Gm40841 (predicted gene, 40841)
- Mark1 (MAP/microtubule affinity regulating kinase 1)
- Map3k10 (mitogen-activated protein kinase kinase kinase 10)
- Pdp1 (pyruvate dehydrogenase phosphatase catalytic subunit 1)
- Dexi (dexamethasone-induced transcript)
- AY036118 (cDNA sequence AY036118)
- Sac3d1 (SAC3 domain containing 1)
- Lamc2 (laminin, gamma 2)
- Trib2 (tribbles pseudokinase 2)

Down-regulated or lower (7):
Chl1, Csmd3, Gabrg3, Gng2, Ntrk3, St6galnac5, Zeb2

Set: Mouse 190 L4/5 IT CTX
